Organism: Arabidopsis thaliana
Source: Gene Ontology annotations
Aspect: biological process
Evidence codes: IEP expression pattern

Genes annotated directly (2):
- THIC (thiaminC): acts upstream of or within, IEP PMID:17993623
- PR1 (pathogenesis-related protein 1): acts upstream of or within, IEP PMID:15980201

GO term: response to vitamin B1
Any process that results in a change in state or activity of a cell or an organism (in terms of movement, secretion, enzyme production, gene expression, etc.) as a result of a vitamin B1 stimulus.
Identifier: GO:0010266
Synonyms: response to thiamin; response to thiamine
Parent terms: is a response to vitamin; is a response to alcohol; is a response to nitrogen compound
